microRNA set: NONMMUG039503
Species: Mus musculus
Database: miEAA, NPInter mature

microRNAs (2):
mmu-miR-31-5p, mmu-miR-378a-3p
